# PMC2603427__F5

Organism: Homo sapiens
Source: Harmonizome dataset PFOCR Pathway Figure Associations 2023
Set type: pathway

Hierarchical layout of the EGFR1 pathway downloaded from the HPRD pathway database [] (Pathway Figure Optical Character Recognition, )

Genes (34):
AKT1, CASP9, CAV2, CBLB, CEACAM1, CRK, CTNND1, ELK4, EPS15, GIT1, GRB2, H3-4, JAK2, JUN, JUND, MYC, PLCG1, PLD1, PLD2, PLSCR1, PRKCA, PRKCB, PRKCG, PRKCZ, PTPN12,
RAF1, RGS16, SH2D3C, SH3GL2, SMAD2, SRC, STAT3, STAT5B, TNK2

Study: PMC2603427
Link: https://pfocr.wikipathways.org/figures/PMC2603427__F5.html
